PMC5224989 F3
Homo sapiens, Enrichr library PFOCR Pathways 2023

Study: PMC5224989
Set type: genes read from a pathway figure of a published paper
Resource: https://pfocr.wikipathways.org/

Genes (10):
- GRB2 (growth factor receptor bound protein 2)
- TSC2 (TSC complex subunit 2)
- INS (insulin)
- INS2
- FAS (Fas cell surface death receptor)
- BAD (BCL2 associated agonist of cell death)
- MTOR (mechanistic target of rapamycin kinase)
- RHEB (Ras homolog, mTORC1 binding)
- INSR (insulin receptor)
- G6PC1 (glucose-6-phosphatase catalytic subunit 1)
